leukocyte migration (M88.0)
Homo sapiens, Blood transcription modules (Li and others, 2014)

Genes (51):
EPCAM, KRT20, PRSS3, TRABD2A, CEACAM5, CLDN3, MAPK13, TSPAN8, CDH17, FOXA3, ST14, GPR35, MYO1A, CEACAM1, PRR15L, ANKRD40CL, GMDS, RNF43, GUCY2C, FABP1, FAM3D, CDX1, CLDN7, MISP, MEP1A,
CDX2, TMPRSS2, FUT3, MUC3B, GPX2, CLDN4, PIP5K1B, FUT4, VIL1, NOX1, BCL2L14, TMEM45B, MUC13, HEPH, XK, ACSL5, PLS1, EPS8L3, ATP10B, POF1B, LGALS4, EPB41L4B, MYO7B, NR1I2, FA2H,
GPA33
